Organism: Mus musculus
Source: CellMarker 2.0
Tissue: Liver
Condition: Hepatocellular Cancer

Marker genes (2):
- N-cadherin: experiment (PMID 31128422)
- Vimentin: experiment (PMID 31128422)

Cell type: Mesenchymal cell, Liver, Hepatocellular Cancer
Cell Ontology: CL:0008019
Papers: A Novel lncRNA IHS Promotes Tumor Proliferation and Metastasis in HCC by Regulating the ERK- and AKT/GSK-3β-Signaling Pathways. Molecular therapy. Nucleic acids 2019 (PMID 31128422)
